Organism: Homo sapiens
Source: miEAA, miRPathDB GO Biological process mature

microRNAs (26):
- hsa-miR-205-5p
- hsa-miR-199a-5p
- hsa-miR-214-3p
- hsa-miR-29a-3p
- hsa-miR-451a
- hsa-miR-135a-5p
- hsa-miR-625-3p
- hsa-miR-143-3p
- hsa-miR-34a-3p
- hsa-miR-200c-3p
- hsa-miR-494-3p
- hsa-miR-138-5p
- hsa-miR-126-3p
- hsa-miR-146a-5p
- hsa-miR-3617-5p
- hsa-miR-145-5p
- hsa-miR-34a-5p
- hsa-miR-21-5p
- hsa-miR-1181
- hsa-miR-133b
- hsa-miR-200b-3p
- hsa-miR-125a-5p
- hsa-miR-429
- hsa-miR-125b-5p
- hsa-miR-641
- hsa-miR-148a-3p

microRNA set: regulation of endopeptidase activity
